Organism: Homo sapiens
Source: miEAA, NPInter mature

microRNAs (4):
- hsa-miR-3064-3p
- hsa-miR-361-3p
- hsa-miR-149-3p
- hsa-miR-6504-3p

microRNA set: GS1-421I3.4
